Organism: Homo sapiens
Source: Enrichr library DepMap CRISPR GeneDependency CellLines 2023
Set type: genes whose CRISPR knockout reduces the fitness of a cancer cell line
Resource: https://depmap.org/

Genes (282):
MITF, FAR2, NDUFV1, HOXC10, LARP1, CEP85, PLG, AQP7, SSBP1, IRF4, MRPL3, POGZ, EHMT2, PRDM10, DHX30, MRPL58, RMND5A, MARCHF9, REG1A, NDUFA2, MAP1LC3B, OR4N2, HSPA14, KCND3, SLC25A38,
CEP43, LRRC37B, SDHAF2, KRT71, PXN, SMCHD1, KRT31, COX6B1, NDUFB4, MXRA7, MED23, SLIRP, NDUFB11, CIT, NDUFS1, COX6C, HTR2B, LRRC8E, RHOV, QRICH1, PDCL, ALX3, CCDC74B, SCARF1, MIX23,
USP30, PRAMEF18, SOX9, DDA1, PCNP, OR4K1, TRIM43, RNF214, PARS2, MED16, SYT2, GPR3, AMY2A, MAPK1, FRG2C, PNISR, ARF6, NUTM2F, AKR7A3, ZNF506, RPUSD3, KEAP1, RASA4, WAC, QRSL1,
COX10, RNF40, MRPL19, ARMC5, DEFB135, PSENEN, UQCRB, ITGAV, TMCO6, MKRN1, UBAP2L, PHF23, TWF2, GSDMA, RBKS, MRPS25, COX4I1, MED10, PRAMEF20, FAM50A, OVGP1, IDH3A, CEMP1, ZEB2, MRPL54,
PYM1, MRPS2, LCMT1, ATP5MG, ADNP, KMT5B, CEP131, NDUFA8, MOG, MPI, TUFM, HEXIM1, MTERF4, NDUFAF3, OR10C1, FOXN4, MRPL11, MED19, ISYNA1, HSD17B10, EMC2, CDC42SE1, PDCD6IP, ISCA1, NAA40,
UBR5, MTFMT, STAG2, RBM10, NAA35, TEFM, PTK2, RPUSD4, RRP36, TM7SF2, ASCC3, PDZK1, CCIN, BMP8B, MYBPHL, CLK2, MRPL16, KRT33A, SOX10, SLC33A1, CXXC1, AKTIP, CELSR3, ELOA, SDHA,
HNRNPA1L2, MRPL50, MED7, EMC4, SMS, TYRO3, CFAP20DC, PPP2R2A, FPGS, LSM12, MED24, NPEPPS, OTUD5, SUCLA2, MRM3, LENG8, CRTC3, MED25, JAZF1, PDCD5, ILK, TRIM28, PAXIP1, WDR48, NFE2L1,
DUSP4, MRPL20, SDHB, GSTM4, MRPS35, TBC1D16, CEP55, SETD2, AHRR, PAX3, OR8A1, CD300C, ATXN7L3, MSL1, DHX40, ADSS2, KRTAP9-6, CCNC, SCNM1, SLC4A5, WDR73, TRUB2, TFAP2A, METTL17, MRPL23,
HSD17B12, AGAP9, PPP6C, AKIRIN1, FBLIM1, SLC16A11, SCG5, TRMT10C, MRPL47, TAFAZZIN, NXT1, STARD7, NDUFA13, INTS13, MRPL12, GPAT2, LYPLA1, MRPL18, KRTAP5-1, TPBGL, H3-4, ANKRD65, NSUN4, UBE2H, MRM2,
UXS1, GNA13, LSM1, MBTPS2, MRPS6, AHCYL1, SLC39A10, MRPL14, ZFX, BRAF, OR1D5, LLPH, ZMYND8, REEP4, ESYT1, GOLGA6D, PIGH, UQCR11, VTI1B, TMEM242, KRTCAP2, MRPL2, TMEM41B, WDR26, EMC1,
MDM2, EP300, LRRC37A3, CHKA, LGALS9B, MRPL51, TPM4, MYO1H, MRPL9, WARS2, NDUFA6, MRPL28, BOLA3, LCE3A, FERMT2, TNXB, CRACDL, CPAMD8, KRTAP4-3, CYB5B, LRIF1, HAPSTR1, MRPL17, CTBP2, CRTC2,
RIC8A, OR2T2, NDUFB8, MTRF1L, MTG1, KIF14, NDUFS2

Set: UACC-257
